Kinase: NEK9 (NIMA related kinase 9)
Organism: Homo sapiens
Source: KEA3, mentha library
Content: binding partners from mentha

Interacting proteins (40):
- ATOH1 (atonal bHLH transcription factor 1)
- BAG3 (BAG cochaperone 3)
- BICD2 (BICD cargo adaptor 2)
- CAP1 (cyclase associated actin cytoskeleton regulatory protein 1)
- CHEK1 (checkpoint kinase 1)
- CSN2 (casein beta)
- DYNLL1 (dynein light chain LC8-type 1)
- DYNLL2 (dynein light chain LC8-type 2)
- ECH1 (enoyl-CoA hydratase 1)
- GABARAP (GABA type A receptor-associated protein)
- GABARAPL1 (GABA type A receptor associated protein like 1)
- GABARAPL2 (GABA type A receptor associated protein like 2)
- HSCB (HscB mitochondrial iron-sulfur cluster cochaperone)
- HSP90AA1 (heat shock protein 90 alpha family class A member 1)
- HSP90AB1 (heat shock protein 90 alpha family class B member 1)
- HUWE1 (HECT, UBA and WWE domain containing E3 ubiquitin protein ligase 1)
- MAFF (MAF bZIP transcription factor F)
- MAP1LC3A (microtubule associated protein 1 light chain 3 alpha)
- MAP1LC3B (microtubule associated protein 1 light chain 3 beta)
- MAP1LC3C (microtubule associated protein 1 light chain 3 gamma)
- MCM5 (minichromosome maintenance complex component 5)
- MDM2 (MDM2 proto-oncogene)
- MYC (MYC proto-oncogene, bHLH transcription factor)
- NEK6 (NIMA related kinase 6)
- NEK7 (NIMA related kinase 7)
- NEK8 (NIMA related kinase 8)
- NEK9 (NIMA related kinase 9)
- NEURL4 (neuralized E3 ubiquitin protein ligase 4)
- NSMAF (neutral sphingomyelinase activation associated factor)
- NTRK1 (neurotrophic receptor tyrosine kinase 1)
- NUDCD2 (NudC domain containing 2)
- PLK1 (polo like kinase 1)
- RAN (RAN, member RAS oncogene family)
- REPIN1 (replication initiator 1)
- RNF19B (ring finger protein 19B)
- SPDL1 (spindle apparatus coiled-coil protein 1)
- SSRP1 (structure specific recognition protein 1)
- TTN (titin)
- TUBA1C (tubulin alpha 1c)
- XPO1 (exportin 1)
